Kinase: WNK4 (WNK lysine deficient protein kinase 4)
Organism: Homo sapiens
Source: PTMsigDB
Category: kinase substrate sites curated by PhosphoSitePlus

Substrates and sites (3):
- CLDN7 (claudin 7): S206
- SLC12A3 (solute carrier family 12 member 3): T50; T46; T55
- WNK4 (WNK lysine deficient protein kinase 4): S335
